MP_DECREASED_DNA_REPLICATION
Mus musculus, MSigDB 2026.2.Mm, Mammalian Phenotype Ontology

any anomaly in the chemical reactions and pathways resulting a decrease in new strands of DNA being synthesized

Exact source: MP:0021086

Members (8):
Fen1, Gins3, Mcm3, Parp2, Paxip1, Pura, Rel, Rtel1
